DNA-directed RNA polymerase III complex (GO:0005666)
Caenorhabditis elegans, WormEnrichr library GO Cellular Component 2018

Set type: genes annotated to a Gene Ontology cellular component

Genes (16):
- M106.7 (DNA-directed RNA polymerase III subunit RPC9)
- let-611 (DNA-directed RNA polymerase III subunit RPC3)
- rpb-5 (DNA-directed RNA polymerases I, II, and III subunit RPABC1)
- rpb-10 (DNA-directed RNA polymerases I, II, and III subunit RPABC5)
- rpac-40 (DNA-directed RNA polymerases I and III subunit RPAC1)
- rpac-19 (putative DNA-directed RNA polymerases I and III subunit RPAC2)
- W06E11.1 (RNB domain-containing protein)
- rpb-8 (putative DNA-directed RNA polymerases I, II, and III subunit RPABC3)
- rpc-11 (DNA-directed RNA polymerase subunit;TFIIS-type domain-containing protein)
- rpc-2 (DNA-directed RNA polymerase subunit beta)
- rpb-12 (DNA-directed RNA polymerases I, II, and III subunit RPABC4)
- rpc-1 (DNA-directed RNA polymerase subunit)
- rpb-6 (putative DNA-directed RNA polymerases I, II, and III subunit RPABC2)
- W09C3.4 (putative DNA-directed RNA polymerase III subunit RPC6)
- rpc-25 (DNA-directed RNA polymerase III subunit RPC8)
- Y47G6A.9 (DNA-directed RNA polymerase III subunit)
